Gene set: PMC2742785__F8
Species: Homo sapiens
Database: Harmonizome dataset PFOCR Pathway Figure Associations 2023
Description: Cluster 2 genes significantly overlapped with those in the eicosanoid signaling pathway (P = 4.6E-05) (Pathway Figure Optical Character Recognition, )
Study: PMC2742785
Link: https://pfocr.wikipathways.org/figures/PMC2742785__F8.html
Set type: pathway

Genes (18):
- PLA2G3 (phospholipase A2 group III)
- PLA2G5 (phospholipase A2 group V)
- GSTZ1 (glutathione S-transferase zeta 1)
- PLA2G2C (phospholipase A2 group IIC)
- LTB4R (leukotriene B4 receptor)
- GSTP1 (glutathione S-transferase pi 1)
- ALOX12B (arachidonate 12-lipoxygenase, 12R type)
- PTGS2 (prostaglandin-endoperoxide synthase 2)
- PLA2G2E (phospholipase A2 group IIE)
- PTGDS (prostaglandin D2 synthase)
- PLA2R1 (phospholipase A2 receptor 1)
- TBXA2R (thromboxane A2 receptor)
- PGF (placental growth factor)
- PGD (phosphogluconate dehydrogenase)
- LTB (lymphotoxin beta)
- PLCB1 (phospholipase C beta 1)
- LTA4H (leukotriene A4 hydrolase)
- PLA2G2F (phospholipase A2 group IIF)
